Transcription factor: Mau2 (MAU2 sister chromatid cohesion factor)
Species: Mus musculus
Database: TransmiR v3, ChIP-seq

Level 2: binding at a promoter supported by high-throughput data (1):
mmu-mir-6418
